Organism: Homo sapiens
Source: KEA3, HIPPIE library
Content: binding partners from HIPPIE

Interacting proteins (52):
- IRGQ (immunity related GTPase Q)
- CDC20B (cell division cycle 20B)
- SERPINB7 (serpin family B member 7)
- FXR1 (FMR1 autosomal homolog 1)
- SAR1B (secretion associated Ras related GTPase 1B)
- MFN1 (mitofusin 1)
- NEDD4 (NEDD4 E3 ubiquitin protein ligase)
- C1orf226 (chromosome 1 open reading frame 226)
- FBXW7 (F-box and WD repeat domain containing 7)
- IGHG2 (immunoglobulin heavy constant gamma 2 (G2m marker))
- UNK (unk zinc finger)
- CPA4 (carboxypeptidase A4)
- TAF8 (TATA-box binding protein associated factor 8)
- CCDC12 (coiled-coil domain containing 12)
- IGKC (immunoglobulin kappa constant)
- ANKRD28 (ankyrin repeat domain 28)
- EEF1A2 (eukaryotic translation elongation factor 1 alpha 2)
- ITPR1 (inositol 1,4,5-trisphosphate receptor type 1)
- XPO1 (exportin 1)
- ELP1 (elongator acetyltransferase complex subunit 1)
- SUGP1 (SURP and G-patch domain containing 1)
- RNF4 (ring finger protein 4)
- RNASE7 (ribonuclease A family member 7)
- APP (amyloid beta precursor protein)
- PCGF5 (polycomb group ring finger 5)
- CPAP (centrosome assembly and centriole elongation protein)
- CTSZ (cathepsin Z)
- ANKRD44 (ankyrin repeat domain 44)
- RABL6 (RAB, member RAS oncogene family like 6)
- SERPINA12 (serpin family A member 12)
- POF1B (POF1B actin binding protein)
- PAK2 (p21 (RAC1) activated kinase 2)
- CSTF1 (cleavage stimulation factor subunit 1)
- CTSV (cathepsin V)
- THRAP3 (thyroid hormone receptor associated protein 3)
- KLK7 (kallikrein related peptidase 7)
- DNTTIP1 (deoxynucleotidyltransferase terminal interacting protein 1)
- FGD6 (FYVE, RhoGEF and PH domain containing 6)
- EIF5B (eukaryotic translation initiation factor 5B)
- CIB1 (calcium and integrin binding 1)
- SDR9C7 (short chain dehydrogenase/reductase family 9C member 7)
- LENG1 (leukocyte receptor cluster member 1)
- CASK (calcium/calmodulin dependent serine protein kinase)
- PLK1 (polo like kinase 1)
- MYO18A (myosin XVIIIA)
- MPP3 (MAGUK p55 scaffold protein 3)
- ALAD (aminolevulinate dehydratase)
- CENPU (centromere protein U)
- DLGAP4 (DLG associated protein 4)
- SNCA (synuclein alpha)
- RTN4IP1 (reticulon 4 interacting protein 1)
- SERPINA1 (serpin family A member 1)

Kinase: PLK2 (polo like kinase 2)
